Fucosidosis ORPHA:349
Homo sapiens, Enrichr library Orphanet Augmented 2021

Set type: genes associated with a disease
Resource: http://www.orphadata.org/

Genes (101):
SDHD, HADHB, MGST2, IFI30, SAT1, LIPA, GNS, ALG2, RNPEP, GLB1, LAP3, MAN2B1, DRAM2, COXFA4L3, ATP6V0E1, SUCLG2, AGA, SCAMP2, CREG1, ETHE1, CD68, ADAMDEC1, FLVCR2, CLEC10A, ERP44,
GSTK1, ACP5, C2, C1QC, PPCS, SLC66A3, ARPC3, ST14, MS4A4A, TMEM179B, EDEM2, RBM47, TNFSF13, VAMP8, CALML4, CTSZ, IFNGR2, TM9SF2, GRN, AKR1A1, C1QA, FBP1, AGPAT2, IL1RN, IFNGR1,
CLDN23, CTSH, GM2A, C1GALT1C1, YIPF1, NR1H3, ACADS, ANXA4, LPCAT3, IL10RB, NAGA, CTSO, SLC39A11, SPINT1, ACP2, TXNDC11, OS9, SCP2, HEXB, RAB20, TMCO4, TDP2, IFIH1, SERPINA1, NPC2,
TMEM59, ZMYND15, FPR3, HMGCL, CXCL16, SCPEP1, CTSB, TRIM21, DNASE2, TMBIM6, UNC93B1, SYNGR2, FUCA1, CCL18, PSME1, SEPHS2, ANG, CD164, SQOR, SLAMF8, BLNK, CTSD, FOLR2, NEU1, MFSD1,
FMO4
